# regulation of glutamate metabolic process (GO:2000211)

Organism: Mus musculus
Source: miEAA, GO Annotations indirect mature

microRNAs (27):
- mmu-miR-467g
- mmu-miR-362-3p
- mmu-miR-340-5p
- mmu-miR-377-3p
- mmu-miR-466i-3p
- mmu-miR-410-3p
- mmu-miR-511-3p
- mmu-miR-466a-3p
- mmu-miR-760-5p
- mmu-miR-26a-5p
- mmu-miR-1264-3p
- mmu-miR-466d-3p
- mmu-miR-301b-3p
- mmu-miR-344d-3p
- mmu-miR-30e-5p
- mmu-miR-466e-3p
- mmu-miR-466n-3p
- mmu-miR-344e-3p
- mmu-miR-181a-5p
- mmu-miR-425-5p
- mmu-miR-297b-3p
- mmu-miR-329-3p
- mmu-miR-669m-3p
- mmu-miR-124-3p
- mmu-miR-143-5p
- mmu-miR-342-3p
- mmu-miR-466l-3p
